Organism: Macaca mulatta
Source: Gene Ontology annotations
Aspect: cellular component
Evidence codes: IEA electronic annotation

Genes annotated directly (1):
- CENPA (centromere protein A): located in, IEA

Further genes annotated to more specific terms (1):
H2BC11

GO term: CENP-A containing chromatin
The specialized chromatin located in the centromeric core region or the entire centromeric region in organisms with point centromeres, which is enriched for CENP-A-containing nucleosomes. This chromatin forms a 3-dimensional structure which provides a platform for kinetochore assembly and microtubule attachment.
Identifier: GO:0061638
Synonyms: centromeric core region chromatin; chromatin containing CENP-A
Parent terms: is a chromatin; part of chromosome, centromeric core domain
Child terms with annotated genes: CENP-A containing nucleosome (2)
